# Zinc finger, PHD-finger

Organism: Caenorhabditis elegans
Source: WormEnrichr library InterPro Domains 2019
Set type: genes whose proteins contain a domain or belong to a family

Genes (9):
- dpff-1 (Zinc finger protein dpff-1)
- lin-49 (Protein lin-49)
- rbr-2 (Lysine-specific demethylase rbr-2)
- set-26 (Histone-lysine N-methyltransferase set-26)
- nurf-1 (Bromo domain-containing protein;Bromodomain-containing protein;DDT domain-containing protein;Nucleosome-remodeling factor subunit NURF301;Nucleosome-remodeling factor subunit NURF301-like)
- set-9 (Histone-lysine N-methyltransferase set-9)
- lin-59 (putative histone-lysine N-methyltransferase lin-59)
- chd-3 (Chromodomain-helicase-DNA-binding protein 3 homolog)
- let-418 (Protein let-418)
